Organism: Homo sapiens
Source: Gene Ontology annotations
Aspect: molecular function
Evidence codes: IDA direct assay; IEA electronic annotation

Genes annotated directly (2):
- BTRC (beta-transducin repeat containing E3 ubiquitin protein ligase): enables, IEA
- CRK (CRK proto-oncogene, adaptor protein): enables, IDA PMID:12384576; IEA

Further genes annotated to more specific terms (57):
PLCG2, PCIF1, SHC1, SCAF4, MAPK3, LEO1, SHF, CBLC, CBL, ZAP70, FGR, ABL1, SFN, SHD, YES1, LCK, NEDD4, STAP1, PTPN6, SHB, PIK3R2, SLA, VAV1, LDLRAP1, NCK2,
HCK, GRB2, PIK3R1, SCAF8, CRKL, PTPN5, SAMSN1, PTPN3, FBXW7, PFN1, SOCS3, SH2D3A, SH3BP2, YWHAZ, PIK3R3, CBLB, ABL2, SYK, YWHAB, VAV2, BCAR3, YWHAE, GRAP2, SH2D3C, RASA1,
PIN1, SHE, SHC3, IRS1, PTPN11, GRAP, MAPK1

GO term: protein phosphorylated amino acid binding
Binding to a phosphorylated amino acid residue within a protein.
Identifier: GO:0045309
Parent terms: is a phosphoprotein binding
Child terms with annotated genes: phosphotyrosine residue binding (47); phosphoserine residue binding (10); phosphothreonine residue binding (3)
